NFIB (Homo sapiens): relations recorded in MSigDB transcription factor motif sets

NFIB has its expression controlled by BPTF; CDX2; CUX1; FOXA2; FOXF2; FOXJ1; FOXJ2; FOXL1; FOXO1; FOXO3; FOXO4; FOXQ1; GATA1; GTF2A1; GTF2A2; LEF1; MEF2A; MYOG; NF1; NR6A1; PAX2; PAX4; PBX1; POU2F1; SOX5.
NFIB has its expression controlled by SOX9; SP1; SREBF1; SRY; TFAP2A; TFAP2C; TFAP4; VSX1; ZEB1.